Response to Ionizing Radiation (GO:0010212)
Homo sapiens, Enrichr library GO Biological Process 2026

Set type: genes annotated to a Gene Ontology biological process
Resource: http://www.geneontology.org/

Genes (72):
CLOCK RAD51 TP53 RAD9A USP28 RNF8 GRB2 RNF168 RAD9B INTS3 IFI16 KDM4D INIP SPIDR BARD1 PAXIP1 H2AX NET1 PRKAA1 TICRR HUS1 NHEJ1 INO80 ATM RHNO1
DCUN1D3 RAD1 BRCA2 XRCC4 NABP2 EYA3 EEF1D CLK2 MSH2 BABAM2 IKBIP LIG4 RFWD3 FANCD2 AEN RAD51AP1 BLM COP1 KAT5 BRSK1 XRRA1 SIRT1 TANK TNF CDKN1A
NABP1 SWI5 UIMC1 BRAT1 RHOB CNOT12 MEN1 STK11 BRCC3 ABRAXAS1 MRNIP SMPD1 BABAM1 TOPBP1 BRCA1 INTS7 EYA1 MTA1 ECT2 MAPK14 FIGNL1 GADD45A
